PMC5470963-oncotarget-08-34236-s005.xls-down Dis Vs Normal-Unnamed 13
Homo sapiens, Enrichr library Rummagene signatures

Study: PMC5470963
Set type: gene sets mined from supplementary tables of open-access papers
Resource: https://rummagene.com/

Labelled down (43):
- ANGPTL4 (angiopoietin like 4)
- ARRB2 (arrestin beta 2)
- CACYBP (calcyclin binding protein)
- CCNB1 (cyclin B1)
- CD44 (CD44 molecule (IN blood group))
- CDK1 (cyclin dependent kinase 1)
- CTNNBIP1 (catenin beta interacting protein 1)
- CXXC4 (CXXC finger protein 4)
- DAAM1 (dishevelled associated activator of morphogenesis 1)
- DLL1 (delta like canonical Notch ligand 1)
- EFNB2 (ephrin B2)
- EN2 (engrailed homeobox 2)
- FGFR2 (fibroblast growth factor receptor 2)
- FOSL1 (FOS like 1, AP-1 transcription factor subunit)
- FZD10 (frizzled class receptor 10)
- GJB6 (gap junction protein beta 6)
- GLI1 (GLI family zinc finger 1)
- HDAC1 (histone deacetylase 1)
- IRX3 (iroquois homeobox 3)
- KLF5 (KLF transcription factor 5)
- KRAS (KRas proto-oncogene, GTPase)
- KRT14 (keratin 14)
- KRT5 (keratin 5)
- MAPK13 (mitogen-activated protein kinase 13)
- MDFIC (MyoD family inhibitor domain containing)
- NEK2 (NIMA related kinase 2)
- NHERF1 (NHERF family PDZ scaffold protein 1)
- PPP2R3A (protein phosphatase 2 regulatory subunit B''alpha)
- PTTG1 (PTTG1 regulator of sister chromatid separation, securin)
- PTTG2 (pituitary tumor-transforming 2)
- PTTG3P (pituitary tumor-transforming 3, pseudogene)
- SFRP5 (secreted frizzled related protein 5)
- SOX2 (SRY-box transcription factor 2)
- SOX7 (SRY-box transcription factor 7)
- SOX9 (SRY-box transcription factor 9)
- STRA6 (signaling receptor and transporter of retinol STRA6)
- TJP1 (tight junction protein 1)
- TNF (tumor necrosis factor)
- TNFRSF4 (TNF receptor superfamily member 4)
- TSPAN12 (tetraspanin 12)
- WIF1 (Wnt inhibitory factor 1)
- WNT11 (Wnt family member 11)
- WNT3 (Wnt family member 3)
